Disease: familial hyperphosphatemic tumoral calcinosis/hyperphosphatemic hyperostosis syndrome
Species: Homo sapiens
Database: GenCC gene-disease validity submissions
Identifier: MONDO:0100251

Genes (1):
- FGF23 (fibroblast growth factor 23): strong (autosomal recessive, PanelApp Australia) PMID:14966565 PMID:15590700
